GO term: protein kinase A regulatory subunit binding
Species: Caenorhabditis elegans
Database: Gene Ontology annotations
Description: Binding to one or both of the regulatory subunits of protein kinase A.
Identifier: GO:0034237
Synonyms: PKA regulatory subunit binding
Parent terms: is a protein kinase A binding
Aspect: molecular function
Evidence codes: IBA biological aspect of ancestor

Genes annotated directly (2):
- C04G6.4 (Protein TIC): enables, IBA
- wve-1 (WH2 domain-containing protein;Wiskott-Aldrich syndrome protein family member): enables, IBA
